sex comb
Drosophila melanogaster, FlyBase phenotype annotations (phenotypic class, or the anatomical structure affected)

A row of darkly pigmented, male specific chaetae located on the prothoracic metatarsal segment of the prothoracic leg. The number of chaetae (teeth) per sex comb varies between individuals, e.g.- Hannah-Alava and Stern report 10-13.

Identifier: FBbt:00004296
Synonyms: ctenidium; metatarsal comb
Parent terms: is a male-specific anatomical entity; is a sensillum row; part of metatarsus of male prothoracic leg
Child terms with annotated genes: sex comb tooth (14)

Genes whose perturbation gives this phenotype (75):
- 5-SZ-3716: 5-SZ-3716<5-SZ-3716> PMID:17565959
- Antp (Antennapedia): Antp<Scx> (ectopic); Antp<Scx> (ectopic) PMID:811500; Antp<Scx> PMID:17248988
- Asx (Additional sex combs): Asx<3> (ectopic) PMID:11274417
- bab1 (bric a brac 1): bab1<PR24> (ectopic) PMID:7910551; bab1<PR10> (ectopic) PMID:7910551; bab1<PR11> (ectopic) PMID:7910551; 2 more
- cg (combgap): cg<Y4> (increased number) PMID:10976042; cg<1> (increased number) PMID:10976041; cg<1> (increased number) PMID:10976042
- coro (Coronin): coro<ex11> (increased number) PMID:15090595
- corto (corto): corto<420> (increased number) PMID:9463384; corto<420> PMID:9463384; corto<420> (ectopic) PMID:11810228
- cos (costa): cos<1> (ectopic, somatic clone) PMID:14597576
- crm (cramped): crm<sa> PMID:5713611; crm<sa2> PMID:5713611; crm<7> PMID:4624778; 8 more
- dac (dachshund): dac<PRE2.GAGAmut> (ectopic) PMID:30008320; dac<ΔPRE2> (ectopic) PMID:30008320; dac<MtlT5> (ectopic); 1 more
- Delta (delta): Delta<1> PMID:17246581
- Dipr (Distal into proximal): Dipr<1> (ectopic) PMID:6801435
- Dll (Distal-less): Dll<11> (ectopic) PMID:15733306; Dll<11> PMID:15733306
- dpp (decapentaplegic): dpp<d19> PMID:6804094; dpp<hr27> PMID:6804094; dpp<hr4> PMID:6804094; 1 more
- Dsp1 (Dorsal switch protein 1): Dsp1<1> PMID:11139505
- dsx (doublesex): dsx<F.Hsp83> PMID:10430590
- E(z) (Enhancer of zeste): E(z)<A691G.αTub84B.EGFP> (adult stage, ectopic) PMID:37314226; E(z)<son2> (ectopic) PMID:8013911; E(z)<Trm> PMID:11729158; 2 more
- eff (effete): eff<mer4> (ectopic) PMID:11732091
- en (engrailed): en<1> (ectopic) PMID:17247008; en<1> PMID:2504633; en<1> PMID:9023986; 1 more
- esc (extra sexcombs): esc<1> (cell autonomous, somatic clone) PMID:14300094; esc<1>; esc<unspecified> PMID:814038; 2 more
- gpp (grappa): gpp<IN1> PMID:15371351
- Gug (Grunge): Gug<35> (somatic clone) PMID:11874908
- HDAC1 (Histone deacetylase 1): HDAC1<303> PMID:10655219; HDAC1<04556> PMID:10655219
- her (hermaphrodite): her<mat-1> (maternal effect) PMID:8138157; her<2> (maternal effect) PMID:8138157; her<3> (maternal effect) PMID:8138157; 1 more
- hfp (half pint): hfp<EP3058> PMID:14993190
- His3: His3<HisTA.H3K27A> (ectopic) PMID:25669886
- ix (intersex): ix<1> PMID:12448853; ix<5> PMID:12448853
- KG01932: KG01932<KG01932> PMID:17565959
- kis (kismet): kis<S> (somatic clone) PMID:10021337
- klu (klumpfuss): klu<212lR51C> PMID:9272953
- l(2)28Aa (lethal (2) 28Aa): l(2)28Aa<1> PMID:2108904; l(2)28Aa<2> PMID:2108904
- lolal (lola like): lolal<Δ11π> (ectopic) PMID:12556479; lolal<k02512> (ectopic) PMID:12556479
- M(3)80 (Minute (3) 80): M(3)80<1> (heat sensitive) PMID:6795082
- mor (moira): mor<2> (somatic clone) PMID:9256357; mor<4> (somatic clone) PMID:9256357; mor<1> (somatic clone) PMID:9256357
- mxc (multi sex combs): mxc<M1> (ectopic) PMID:11810228; mxc<G43> PMID:9691040
- noi (noisette): noi<20> PMID:9528755
- ovo (ovo): ovo<svb-1> PMID:3996753
- pb (proboscipedia): pb<Q50K.hs> (ectopic, heat sensitive) PMID:10322642; pb<Q50K.hs> (ectopic, heat sensitive) PMID:9362475; pb<Q50K.hs> (heat sensitive); 6 more
- Pc (Polycomb): Pc<1> (ectopic) PMID:17437999; Pc<4> (ectopic) PMID:11254125; Pc<16> (ectopic) PMID:11861561; 48 more
- Pcl (Polycomblike): Pcl<1> (ectopic) PMID:11274417; Pcl<11> (ectopic) PMID:15498488; Pcl<11> (ectopic) PMID:11810228
- PCNA (Proliferating cell nuclear antigen): PCNA<B1> (ectopic) PMID:9310333
- pfy (puffy): pfy<M2.1.36> (ectopic, female)
- ph-d (polyhomeotic distal): ph-d<209> (female); ph-d<2> PMID:14550797; ph-d<5PS> PMID:9463384; 1 more
- ph-p (polyhomeotic proximal): ph-p<410> PMID:9463384; ph-p<410> PMID:11370860; ph-p<410> PMID:27813696; 6 more
- Pka-C1 (Protein kinase, cAMP-dependent, catalytic subunit 1): Pka-C1<H2> (ectopic, somatic clone) PMID:14597576
- por (porcupine): por<PB16> PMID:8985181
- Psc (Posterior sex combs): Psc<1> PMID:27813696; Psc<1> (increased number) PMID:20627963; Psc<1> (ectopic) PMID:23818863
- ptc (patched): ptc<S2> (ectopic, somatic clone) PMID:14597576
- put (punt): put<62> (heat sensitive) PMID:9504926; put<135> PMID:9504926
- pygo (pygopus): pygo<EP1076> PMID:12015286
- qm (quemao): qm<57> PMID:9611212
- RasGAP1 (Ras GTPase activating protein 1): RasGAP1<rI533> (ectopic) PMID:1547500; RasGAP1<B2> (ectopic) PMID:1547500
- rn (rotund): rn<X49> PMID:2496007; rn<10> PMID:2496007; rn<7> PMID:2496007; 12 more
- RpL15 (Ribosomal protein L15): RpL15<unspecified> PMID:15687284
- scd (sex combs distal): scd<1> (ectopic) PMID:9178011
- Sce (Sex combs extra): Sce<1> (ectopic) PMID:23818863
- Scm (Sex comb on midleg): Scm<Cas-Scm7> PMID:8625848; Scm<4> (ectopic) PMID:2511424; Scm<ET50> (ectopic) PMID:2511424; 1 more
- Scr (Sex combs reduced): Scr<Tpl9> PMID:12072469; Scr<4> PMID:9178011; Scr<4> PMID:12072469; 63 more
- skd (skuld): skd<pap-53> (cell autonomous, ectopic, somatic clone) PMID:11090137
- Sp1 (Sp1): Sp1<ΔBTD-box> (adult stage) PMID:32738261
- ss (spineless): ss<aSc> PMID:9449463; ss<a52g>; ss<aH>; 1 more
- Su(var)3-7 (Suppressor of variegation 3-7): Su(var)3-7<9> PMID:12136016
- sx (sexcombless): sx<1> PMID:14307177; sx<1>; sx<1> PMID:28305057
- Sxl (Sex lethal): Sxl<N.Hsp83.lacZ> PMID:10357929; Sxl<FL.Hsp83> PMID:10082569; Sxl<FLΔ.Hsp83> PMID:10082569
- thic (thickened aristae): thic<1>
- tkv (thickveins): tkv<04415> (ectopic) PMID:8756722
- tra (transformer): tra<F.Hsp83> PMID:10924471
- tra2 (transformer 2): tra2<Δ264-226> PMID:8722783; tra2<B> PMID:8722783
- Trl (Trithorax-like): Trl<R85> (somatic clone) PMID:15063171; Trl<13C> PMID:12815073
- trx (trithorax): trx<JY21> PMID:10224264; trx<M17> PMID:10224264; trx<E3> PMID:10224264; 4 more
- U2af38 (U2 small nuclear riboprotein auxiliary factor 38): U2af38<06751> PMID:8816800
- vtd (verthandi): vtd<2> PMID:3141923; vtd<1> PMID:3141923
- wapl (wings apart-like): wapl<AG> (ectopic) PMID:23034634
- wg (wingless): wg<Act5C.PS> (ectopic, somatic clone) PMID:15680366
- y (yellow): y<59b> PMID:16272418; y<a77> PMID:16272418; y<2S> PMID:16272418; 3 more

Further genes annotated to more specific terms (6):
- Cdk8 (Cyclin-dependent kinase 8)
- Hcf (Host cell factor)
- CycC (Cyclin C)
- fd96Ca (forkhead domain 96Ca)
- kto (kohtalo)
- prt (portabella)
